pericentriolar material
Gallus gallus, Gene Ontology annotations

A network of small fibers that surrounds the centrioles in cells; contains the microtubule nucleating activity of the centrosome.

Identifier: GO:0000242
Parent terms: is a cellular anatomical structure; part of centrosome
Aspect: cellular component
Evidence codes: IBA biological aspect of ancestor; IEA electronic annotation; ISS sequence or structural similarity

Genes annotated directly (1):
- LCK (LCK proto-oncogene, Src family tyrosine kinase): located in, IEA; ISS

Genes annotated directly: is active in, IBA | located in, IEA (4):
- CDK5RAP2 (CDK5 regulatory subunit associated protein 2)
- CEP192 (centrosomal protein 192)
- NIN (ninein)
- WDR60 (WD repeat domain 60)

Genes annotated directly: located in, IEA (10):
- HOOK3 (hook microtubule tethering protein 3)
- NEK1 (NIMA related kinase 1)
- RAC1 (ras-related C3 botulinum toxin substrate 1 (rho family, small GTP binding protein Rac1))
- CEP85 (centrosomal protein 85)
- BBS4 (Bardet-Biedl syndrome 4)
- TNKS2 (tankyrase 2)
- CEP152 (centrosomal protein 152)
- PCM1 (pericentriolar material 1)
- DYRK3 (dual specificity tyrosine phosphorylation regulated kinase 3)
- CEP85L (centrosomal protein 85 like)
